Organism: Xenopus laevis
Source: Gene Ontology annotations
Aspect: biological process
Evidence codes: IEA electronic annotation

Genes annotated directly: acts upstream of or within, IEA (10):
alas2.L, alad.S, hmbs.L, alas1.L, uros.L, alas2.S, uros.S, hmbs.2.S, alas1.S, alad.L

Further genes annotated to more specific terms (11):
- cox10.L (cytochrome c oxidase assembly factor heme A:farnesyltransferase COX10 L homeolog)
- cox10.S (cytochrome c oxidase assembly factor heme A:farnesyltransferase COX10 S homeolog)
- cox15.S (cytochrome c oxidase assembly homolog COX15 S homeolog)
- fech.L (ferrochelatase L homeolog)
- fech.S (ferrochelatase S homeolog)
- flvcr1.L (FLVCR choline and heme transporter 1 L homeolog)
- flvcr1.S (FLVCR choline and heme transporter 1 S homeolog)
- ppox.L (protoporphyrinogen oxidase L homeolog)
- rsad1.L (radical S-adenosyl methionine domain containing 1 L homeolog)
- urod.L (uroporphyrinogen decarboxylase L homeolog)
- urod.S (uroporphyrinogen decarboxylase S homeolog)

GO term: tetrapyrrole biosynthetic process
The chemical reactions and pathways leading to the formation of tetrapyrroles, natural pigments containing four pyrrole rings joined by one-carbon units linking position 2 of one pyrrole ring to position 5 of the next.
Identifier: GO:0033014
Synonyms: tetrapyrrole anabolism; tetrapyrrole biosynthesis; tetrapyrrole formation; tetrapyrrole synthesis
Parent terms: is a biosynthetic process; is a tetrapyrrole metabolic process
Child terms with annotated genes: porphyrin-containing compound biosynthetic process (15)
